AQP6 (Homo sapiens): relations recorded in curated interaction databases

AQP6 interacts with ABCG1 (IntAct/BioGRID) [PMID 32296183]; ABHD16A (IntAct/BioGRID) [PMID 32296183]; ACSL5 (IntAct/BioGRID) [PMID 32296183]; ADGRE2 (IntAct/BioGRID) [PMID 32296183]; ADIPOQ (IntAct/BioGRID) [PMID 32296183]; AGMO (IntAct/BioGRID) [PMID 32296183]; AGPAT3 (IntAct/BioGRID) [PMID 32296183]; AGPAT4 (IntAct/BioGRID) [PMID 32296183]; AGTRAP (IntAct/BioGRID) [PMID 32296183]; AIG1 (IntAct/BioGRID) [PMID 32296183]; ALOX5AP (IntAct/BioGRID) [PMID 32296183]; ANKRD46 (IntAct/BioGRID) [PMID 32296183]; AOC2 (IntAct/BioGRID) [PMID 32296183]; APOA2 (IntAct/BioGRID) [PMID 32296183]; AQP1 (IntAct/BioGRID) [PMID 32296183]; ARL6IP1 (IntAct/BioGRID) [PMID 32296183]; ARL6IP6 (IntAct/BioGRID) [PMID 32296183]; ARV1 (IntAct/BioGRID) [PMID 32296183]; ATP13A1 (IntAct/BioGRID) [PMID 32296183]; ATP6V0C (IntAct/BioGRID) [PMID 32296183]; BET1 (IntAct/BioGRID) [PMID 32296183]; BMP10 (IntAct/BioGRID) [PMID 32296183]; BRICD5 (IntAct/BioGRID) [PMID 32296183]; BSG (IntAct/BioGRID) [PMID 32296183]; BTN2A2 (IntAct/BioGRID) [PMID 32296183].
AQP6 interacts with C14orf180 (IntAct/BioGRID) [PMID 32296183]; C2CD2L (IntAct/BioGRID) [PMID 32296183]; C3orf52 (IntAct/BioGRID) [PMID 32296183]; C4orf3 (IntAct/BioGRID) [PMID 32296183]; C5 (IntAct/BioGRID) [PMID 32296183]; C5orf46 (IntAct/BioGRID) [PMID 32296183]; CCDC167 (IntAct/BioGRID) [PMID 32296183]; CCL22 (IntAct/BioGRID) [PMID 32296183]; CCL4L1 (IntAct/BioGRID) [PMID 32296183]; CCL4L2 (IntAct/BioGRID) [PMID 32296183]; CD52 (BioGRID) [PMID 32296183]; CD68 (IntAct/BioGRID) [PMID 32296183]; CD81 (IntAct/BioGRID) [PMID 32296183]; CDIPT (IntAct/BioGRID) [PMID 32296183]; CGREF1 (IntAct/BioGRID) [PMID 32296183]; CLDN19 (IntAct/BioGRID) [PMID 32296183]; CLDN4 (IntAct/BioGRID) [PMID 32296183]; CLDND2 (IntAct/BioGRID) [PMID 32296183]; CMTM3 (IntAct/BioGRID) [PMID 32296183]; CMTM5 (IntAct/BioGRID) [PMID 32296183]; CMTM7 (IntAct/BioGRID) [PMID 32296183]; CNIH1 (IntAct/BioGRID) [PMID 32296183]; CNIH3 (IntAct/BioGRID) [PMID 32296183]; CORIN (IntAct/BioGRID) [PMID 32296183]; COX20 (IntAct/BioGRID) [PMID 32296183].
AQP6 interacts with CTSA (BioGRID) [PMID 32296183]; CTXN3 (IntAct/BioGRID) [PMID 32296183]; CXCL16 (BioGRID) [PMID 32296183]; CXCL9 (IntAct/BioGRID) [PMID 32296183]; CXorf66 (IntAct/BioGRID) [PMID 32296183]; CYB561 (IntAct/BioGRID) [PMID 32296183]; CYB561A3 (IntAct/BioGRID) [PMID 32296183]; CYB561D1 (IntAct/BioGRID) [PMID 32296183]; CYB5B (IntAct/BioGRID) [PMID 32296183]; CYB5R3 (IntAct/BioGRID) [PMID 32296183]; CYBC1 (IntAct/BioGRID) [PMID 32296183]; CYP4F2 (IntAct/BioGRID) [PMID 32296183]; CYP4F22 (IntAct/BioGRID) [PMID 32296183]; DEFB103A (IntAct/BioGRID) [PMID 32296183]; DEFB103B (IntAct/BioGRID) [PMID 32296183]; DEFB108B (IntAct/BioGRID) [PMID 32296183]; DEFB127 (IntAct/BioGRID) [PMID 32296183]; DERL1 (IntAct/BioGRID) [PMID 32296183]; DGAT2L6 (IntAct/BioGRID) [PMID 32296183]; DHRSX (IntAct/BioGRID) [PMID 32296183]; DNAJC30 (IntAct/BioGRID) [PMID 32296183]; EBP (IntAct/BioGRID) [PMID 32296183]; EFNA5 (IntAct/BioGRID) [PMID 32296183]; EMC6 (IntAct/BioGRID) [PMID 32296183]; EMP1 (IntAct/BioGRID) [PMID 32296183].
AQP6 interacts with EMP3 (IntAct/BioGRID) [PMID 32296183]; ERG28 (IntAct/BioGRID) [PMID 32296183]; ERMP1 (IntAct/BioGRID) [PMID 32296183]; FA2H (IntAct/BioGRID) [PMID 32296183]; FAM177A1 (IntAct/BioGRID) [PMID 32296183]; FAXDC2 (IntAct/BioGRID) [PMID 32296183]; FDFT1 (IntAct/BioGRID) [PMID 32296183]; FUNDC2 (IntAct/BioGRID) [PMID 32296183]; FXYD3 (IntAct/BioGRID) [PMID 32296183]; FXYD6 (IntAct/BioGRID) [PMID 32296183]; GAST (IntAct/BioGRID) [PMID 32296183]; GIMAP1 (IntAct/BioGRID) [PMID 32296183]; GIMAP5 (IntAct/BioGRID) [PMID 32296183]; GJB2 (IntAct/BioGRID) [PMID 32296183]; GKN1 (IntAct/BioGRID) [PMID 32296183]; GOLT1A (IntAct/BioGRID) [PMID 32296183]; GOSR2 (IntAct/BioGRID) [PMID 32296183]; GPR151 (IntAct/BioGRID) [PMID 32296183]; GPR152 (IntAct/BioGRID) [PMID 32296183]; GPR25 (IntAct/BioGRID) [PMID 32296183]; GRM2 (IntAct/BioGRID) [PMID 32296183]; GYPC (IntAct/BioGRID) [PMID 32296183]; HMOX1 (IntAct/BioGRID) [PMID 32296183]; HMOX2 (IntAct/BioGRID) [PMID 32296183]; HNF4A (BIND) [PMID 14988562].
AQP6 interacts with HSD3B1 (IntAct/BioGRID) [PMID 32296183]; HTATIP2 (IntAct/BioGRID) [PMID 32296183]; ICMT (IntAct/BioGRID) [PMID 32296183]; IFITM3 (IntAct/BioGRID) [PMID 32296183]; IFNGR1 (IntAct/BioGRID) [PMID 32296183]; IGFBP5 (IntAct/BioGRID) [PMID 32296183]; INSIG1 (IntAct/BioGRID) [PMID 32296183]; INSIG2 (IntAct/BioGRID) [PMID 32296183]; ITGAM (IntAct/BioGRID) [PMID 32296183]; JAGN1 (IntAct/BioGRID) [PMID 32296183]; JPH1 (IntAct/BioGRID) [PMID 32296183]; KCNK1 (IntAct/BioGRID) [PMID 32296183]; LEMD1 (IntAct/BioGRID) [PMID 32296183]; LEPROT (IntAct/BioGRID) [PMID 32296183]; LHFPL5 (IntAct/BioGRID) [PMID 32296183]; LNPEP (IntAct/BioGRID) [PMID 32296183]; LPAR3 (IntAct/BioGRID) [PMID 32296183]; LSS (IntAct/BioGRID) [PMID 32296183]; LY6D (IntAct/BioGRID) [PMID 32296183]; MAL (IntAct/BioGRID) [PMID 32296183]; MAL2 (IntAct/BioGRID) [PMID 32296183]; MALL (IntAct/BioGRID) [PMID 32296183]; MARCHF2 (IntAct/BioGRID) [PMID 32296183]; MARCHF5 (IntAct/BioGRID) [PMID 32296183]; MFF (IntAct/BioGRID) [PMID 32296183].
AQP6 interacts with MFSD3 (IntAct/BioGRID) [PMID 32296183]; MFSD5 (IntAct/BioGRID) [PMID 32296183]; MGAM (IntAct/BioGRID) [PMID 32296183]; MGLL (IntAct/BioGRID) [PMID 32296183]; MMP14 (IntAct/BioGRID) [PMID 32296183]; MS4A1 (IntAct/BioGRID) [PMID 32296183]; MS4A13 (IntAct/BioGRID) [PMID 32296183]; MYADML2 (IntAct/BioGRID) [PMID 32296183]; NEU1 (IntAct/BioGRID) [PMID 32296183]; NINJ1 (IntAct/BioGRID) [PMID 32296183]; NINJ2 (IntAct/BioGRID) [PMID 32296183]; NKG7 (IntAct/BioGRID) [PMID 32296183]; NPTXR (BioGRID) [PMID 33961781]; NRM (IntAct/BioGRID) [PMID 32296183]; ORMDL1 (IntAct/BioGRID) [PMID 32296183]; ORMDL2 (IntAct/BioGRID) [PMID 32296183]; ORMDL3 (IntAct/BioGRID) [PMID 32296183]; OTULINL (IntAct/BioGRID) [PMID 32296183]; PAEP (IntAct/BioGRID) [PMID 32296183]; PDZK1IP1 (IntAct/BioGRID) [PMID 32296183]; PEDS1 (BioGRID) [PMID 32296183]; PEDS1-UBE2V1 (BioGRID) [PMID 32296183]; PEMT (IntAct/BioGRID) [PMID 32296183]; PEX11G (IntAct/BioGRID) [PMID 32296183]; PEX16 (IntAct/BioGRID) [PMID 32296183].
AQP6 interacts with PIGF (IntAct/BioGRID) [PMID 32296183]; PLLP (IntAct/BioGRID) [PMID 32296183]; PLP1 (IntAct/BioGRID) [PMID 32296183]; PLPP6 (IntAct/BioGRID) [PMID 32296183]; PRAF2 (IntAct/BioGRID) [PMID 32296183]; PRB1 (BioGRID) [PMID 32296183]; PRH1 (BioGRID) [PMID 32296183]; PRH2 (BioGRID) [PMID 32296183]; PRRT2 (IntAct/BioGRID) [PMID 32296183]; PTPN1 (IntAct/BioGRID) [PMID 32296183]; PTPN9 (IntAct/BioGRID) [PMID 32296183]; RAB18 (IntAct/BioGRID) [PMID 32296183]; RFT1 (IntAct/BioGRID) [PMID 32296183]; RHD (IntAct/BioGRID) [PMID 32296183]; RPRM (IntAct/BioGRID) [PMID 32296183]; RTP2 (IntAct/BioGRID) [PMID 32296183]; RUSF1 (IntAct/BioGRID) [PMID 32296183]; SACM1L (IntAct/BioGRID) [PMID 32296183]; SCAMP4 (IntAct/BioGRID) [PMID 32296183]; SCAMP5 (IntAct/BioGRID) [PMID 32296183]; SCD (IntAct/BioGRID) [PMID 32296183]; SCGB1A1 (IntAct/BioGRID) [PMID 32296183]; SEC22A (IntAct/BioGRID) [PMID 32296183]; SEC22B (IntAct/BioGRID) [PMID 32296183]; SEC61G (IntAct/BioGRID) [PMID 32296183].
AQP6 interacts with SELENOK (IntAct/BioGRID) [PMID 32296183]; SERF1A (IntAct/BioGRID) [PMID 32296183]; SERF1B (IntAct/BioGRID) [PMID 32296183]; SERP1 (IntAct/BioGRID) [PMID 32296183]; SERP2 (IntAct/BioGRID) [PMID 32296183]; SFRP4 (IntAct/BioGRID) [PMID 32296183]; SFT2D1 (IntAct/BioGRID) [PMID 32296183]; SFT2D2 (IntAct/BioGRID) [PMID 32296183]; SFXN1 (IntAct/BioGRID) [PMID 32296183]; SFXN2 (IntAct/BioGRID) [PMID 32296183]; SFXN3 (IntAct/BioGRID) [PMID 32296183]; SFXN5 (IntAct/BioGRID) [PMID 32296183]; SLC16A12 (IntAct/BioGRID) [PMID 32296183]; SLC16A13 (IntAct/BioGRID) [PMID 32296183]; SLC25A46 (IntAct/BioGRID) [PMID 32296183]; SLC30A2 (IntAct/BioGRID) [PMID 32296183]; SLC30A8 (IntAct/BioGRID) [PMID 32296183]; SLC35A1 (IntAct/BioGRID) [PMID 32296183]; SLC35B1 (IntAct/BioGRID) [PMID 32296183]; SLC35B2 (IntAct/BioGRID) [PMID 32296183]; SLC35B4 (IntAct/BioGRID) [PMID 32296183]; SLC35E4 (IntAct/BioGRID) [PMID 32296183]; SLC35F1 (IntAct/BioGRID) [PMID 32296183]; SLC35F6 (IntAct/BioGRID) [PMID 32296183]; SLC35G2 (IntAct/BioGRID) [PMID 32296183].
AQP6 interacts with SLC38A1 (IntAct/BioGRID) [PMID 32296183]; SLC39A2 (IntAct/BioGRID) [PMID 32296183]; SLC39A7 (IntAct/BioGRID) [PMID 32296183]; SLC39A9 (IntAct/BioGRID) [PMID 32296183]; SLC41A1 (IntAct/BioGRID) [PMID 32296183]; SLC41A2 (IntAct/BioGRID) [PMID 32296183]; SLC52A1 (IntAct/BioGRID) [PMID 32296183]; SLC66A1 (IntAct/BioGRID) [PMID 32296183]; SLC66A2 (IntAct/BioGRID) [PMID 32296183]; SLC7A1 (IntAct/BioGRID) [PMID 32296183]; SLC7A8 (IntAct/BioGRID) [PMID 32296183]; SLCO3A1 (IntAct/BioGRID) [PMID 32296183]; SMAGP (IntAct/BioGRID) [PMID 32296183]; SMCO4 (IntAct/BioGRID) [PMID 32296183]; SMIM1 (IntAct/BioGRID) [PMID 32296183]; SNORC (IntAct/BioGRID) [PMID 32296183]; ST6GAL2 (IntAct/BioGRID) [PMID 32296183]; STARD3 (IntAct/BioGRID) [PMID 32296183]; STATH (IntAct/BioGRID) [PMID 32296183]; STRIT1 (IntAct) [PMID 32296183]; STX12 (IntAct/BioGRID) [PMID 32296183]; STX1B (IntAct/BioGRID) [PMID 32296183]; STX3 (IntAct/BioGRID) [PMID 32296183]; STX5 (IntAct/BioGRID) [PMID 32296183]; STX6 (IntAct/BioGRID) [PMID 32296183].
AQP6 interacts with STX7 (IntAct/BioGRID) [PMID 32296183]; SYNDIG1 (IntAct/BioGRID) [PMID 32296183]; SYNGR1 (IntAct/BioGRID) [PMID 32296183]; SYNJ2BP (IntAct/BioGRID) [PMID 32296183]; TAP1 (IntAct/BioGRID) [PMID 32296183]; TBC1D20 (IntAct/BioGRID) [PMID 32296183]; TFRC (IntAct/BioGRID) [PMID 32296183]; THBD (IntAct/BioGRID) [PMID 32296183]; THSD7A (IntAct/BioGRID) [PMID 32296183]; THSD7B (IntAct/BioGRID) [PMID 32296183]; TIMM23 (IntAct/BioGRID) [PMID 32296183]; TLCD1 (IntAct/BioGRID) [PMID 32296183]; TMEM100 (IntAct/BioGRID) [PMID 32296183]; TMEM107 (IntAct/BioGRID) [PMID 32296183]; TMEM115 (IntAct/BioGRID) [PMID 32296183]; TMEM119 (BioGRID) [PMID 32296183]; TMEM120A (IntAct/BioGRID) [PMID 32296183]; TMEM120B (IntAct/BioGRID) [PMID 32296183]; TMEM128 (IntAct/BioGRID) [PMID 32296183]; TMEM140 (IntAct/BioGRID) [PMID 32296183]; TMEM143 (IntAct/BioGRID) [PMID 32296183]; TMEM144 (IntAct/BioGRID) [PMID 32296183]; TMEM14A (IntAct/BioGRID) [PMID 32296183]; TMEM167B (IntAct/BioGRID) [PMID 32296183]; TMEM19 (IntAct/BioGRID) [PMID 32296183].
AQP6 interacts with TMEM199 (IntAct/BioGRID) [PMID 32296183]; TMEM203 (IntAct/BioGRID) [PMID 32296183]; TMEM218 (IntAct/BioGRID) [PMID 32296183]; TMEM222 (IntAct/BioGRID) [PMID 32296183]; TMEM229B (IntAct/BioGRID) [PMID 32296183]; TMEM234 (IntAct/BioGRID) [PMID 32296183]; TMEM239 (IntAct/BioGRID) [PMID 32296183]; TMEM242 (IntAct/BioGRID) [PMID 32296183]; TMEM243 (IntAct/BioGRID) [PMID 32296183]; TMEM254 (IntAct/BioGRID) [PMID 32296183]; TMEM262 (IntAct/BioGRID) [PMID 32296183]; TMEM42 (IntAct/BioGRID) [PMID 32296183]; TMEM50A (IntAct/BioGRID) [PMID 32296183]; TMEM51 (IntAct/BioGRID) [PMID 32296183]; TMEM60 (IntAct/BioGRID) [PMID 32296183]; TMEM65 (IntAct/BioGRID) [PMID 32296183]; TMEM69 (IntAct/BioGRID) [PMID 32296183]; TMEM74 (IntAct/BioGRID) [PMID 32296183]; TMEM86B (IntAct/BioGRID) [PMID 32296183]; TMEM97 (IntAct/BioGRID) [PMID 32296183]; TMIE (BioGRID) [PMID 32296183]; TMUB2 (IntAct/BioGRID) [PMID 32296183]; TMX2 (IntAct/BioGRID) [PMID 32296183]; TNFRSF10C (IntAct/BioGRID) [PMID 32296183]; TOMM22 (IntAct/BioGRID) [PMID 32296183].
AQP6 interacts with TOMM6 (IntAct/BioGRID) [PMID 32296183]; TPRG1 (IntAct/BioGRID) [PMID 32296183]; TREX1 (IntAct/BioGRID) [PMID 32296183]; TSPO2 (IntAct/BioGRID) [PMID 32296183]; UBE2J2 (IntAct/BioGRID) [PMID 32296183]; UBE2V1 (BioGRID) [PMID 32296183]; UBTD2 (IntAct/BioGRID) [PMID 32296183]; UBXN8 (IntAct/BioGRID) [PMID 32296183]; UNC50 (IntAct/BioGRID) [PMID 32296183]; UNC93A (IntAct/BioGRID) [PMID 32296183]; USE1 (IntAct/BioGRID) [PMID 32296183]; VAMP1 (IntAct/BioGRID) [PMID 32296183]; VAMP2 (IntAct/BioGRID) [PMID 32296183]; VAMP3 (IntAct/BioGRID) [PMID 32296183]; VAMP4 (IntAct/BioGRID) [PMID 32296183]; VAMP5 (IntAct/BioGRID) [PMID 32296183]; VAPA (IntAct/BioGRID) [PMID 32296183]; VAPB (IntAct/BioGRID) [PMID 32296183]; VEZT (BioGRID) [PMID 32296183]; VKORC1L1 (IntAct/BioGRID) [PMID 32296183]; VMA21 (IntAct/BioGRID) [PMID 32296183]; VRK2 (IntAct/BioGRID) [PMID 32296183]; VSTM1 (IntAct/BioGRID) [PMID 32296183]; VTI1B (IntAct/BioGRID) [PMID 32296183]; WFS1 (IntAct/BioGRID) [PMID 32296183].
AQP6 interacts with XKR3 (BioGRID) [PMID 32296183]; YIF1A (IntAct/BioGRID) [PMID 32296183]; YIPF1 (IntAct/BioGRID) [PMID 32296183]; YIPF2 (IntAct/BioGRID) [PMID 32296183]; YIPF4 (IntAct/BioGRID) [PMID 32296183]; YIPF6 (IntAct/BioGRID) [PMID 32296183]; ZDHHC21 (IntAct/BioGRID) [PMID 32296183]; ZDHHC24 (IntAct/BioGRID) [PMID 32296183]; ZNF587 (IntAct/BioGRID) [PMID 32296183].